Gene set: 15520206-Table1
Species: Homo sapiens
Database: Harmonizome dataset GeneSigDB Published Gene Signatures
Study: PMID:15520206
Link: http://genesigdb.org/genesigdb/signaturedetail.jsp?signatureId=15520206-Table1
Set type: PubMedID
Association: gene-PubMedID associations by PubMedID of publication reporting gene signature
Measurement: association by data aggregation

Genes (72):
ABLIM1, ADORA2B, AKT2, ALDH6A1, AP4M1, BCL2, BICD1, CD40, CDC42EP2, CDKN1A, CLC, CNOT12, CTBS, CTDP1, CTSS, CYP1A1, DDB2, DPYSL3, E4F1, EPHA2, EVPL, FDFT1, FDXR, FSTL3, GPC1,
GPX2, HESX1, HGS, ICAM1, INA, IRX5, KLK10, LMAN2, MAN1B1, MAP3K11, MAPKAPK5, MCL1, MGMT, MPG, NDN, NHERF2, NINJ1, P3H3, PCM1, PEPD, PEX10, PLAU, POLRMT, PPP6C, PTPN6,
PYGB, RABGGTA, RAMP1, RDH10, RECK, REL, RPS6KB2, SCNN1A, SERPINB6, SGSH, SLC12A3, SLC35D2, SPTAN1, SREBF2, STC2, STX8, SUPT6H, SYNGR2, TAF1, TOM1L2, TRAF2, TST
